Gene list: ephb1
Species: Homo sapiens
Database: Harmonizome dataset GeneRIF Biological Term Annotations
Description: EPH receptor B1. Ephrin receptors and their ligands, the ephrins, mediate numerous developmental processes, particularly in the nervous system. Based on their structures and sequence relationships, ephrins are divided into the ephrin-A (EFNA) class, which are anchored to the membrane by a glycosylphosphatidylinositol linkage, and the ephrin-B (EFNB) class, which are transmembrane proteins. The Eph family of receptors are divided into 2 groups based on the similarity of their extracellular domain sequences and their affinities for binding ephrin-A and ephrin-B ligands. Ephrin receptors make up the largest subgroup of the receptor tyrosine kinase (RTK) family. The protein encoded by this gene is a receptor for ephrin-B family members. [provided by RefSeq, Jul 2008] (NCBI Entrez Gene Database, 2047)
Set type: biological term
Association: gene-biological term associations from literature-supported statements describing functions of genes
Measurement: association by literature curation

Genes (9):
ZIC2, EPHB2, CD248, EPHB1, EFNB3, EPHB4, P2RY2, EPHA4, EFNB1
